Set: Phase 1 - inactivation of fast Na+ channels
Species: Homo sapiens
Database: Harmonizome dataset Reactome Pathways 2024
Link: https://reactome.org/PathwayBrowser/#/R-HSA-5576894
Set type: pathway
Association: protein-pathway associations from curated pathways
Measurement: association by literature curation

Genes (7):
KCND3, KCND2, KCNIP1, KCNIP4, KCNIP3, KCNIP2, KCND1
